# ZBTB43 (zinc finger and BTB domain containing 43)

Organism: Homo sapiens
Source: ChEA3 tissue library, adipose
Content: genes co-expressed with the factor in samples of this tissue

Co-expressed genes (300):
USP37, AFF4, SDE2, PSME4, SLMAP, MED13, LINS1, SMG1P4, ZNF480, GAPVD1, FBXO30, RTTN, TUT7, BLTP3B, ZBTB10, VCPIP1, DIS3, UBR5, AGPAT4, HECTD1, NUFIP2, ATAD2B, RLIM, WDFY3, RC3H2,
WDR73, OTULIN, CEP350, CHD6, TRPM7, TRIP12, NAF1, RANBP2, XPR1, ARFGEF1, PGM2L1, KDM5A, XRN1, NUP153, UBR4, BIRC6, ZNF587B, GNAI3, ZBED6, CHD1, EXOC8, ZDBF2, ZNF484, TOP3A, CLOCK,
SLF2, ZNF81, TASOR2, RPS6KC1, MTR, DMXL1, RALGAPB, ZNF717, ANKRD17, STX17, UBXN7, TOGARAM1, SNX29P2, POLK, UBXN2A, FBXL4, ZNF800, KIAA0825, PPP6R3, CPD, JMJD1C, TRAPPC11, PIK3C2A, SETX, DYRK1A,
N4BP2, NCOR1, SPG11, BRAF, USP9X, ZBTB21, ZNF451, ZNF850, REPS1, USP38, ZNF236, MDN1, ZNF644, RAPGEF6, HIVEP1, NF1, NBEAL1, VPS13A, RIF1, PPP1R15B, ZNF460, BACH1, BTRC, ATM, MKLN1,
PTAR1, ZSCAN12, DIP2B, TATDN2P2, LCN15, WASHC4, USP32, CPLANE1, MACF1, ADAM17, DLC1, NAA25, BDP1, MAP3K2, ERCC6L2, UBR1, PDE12, CCNT1, QTRT2, IL1RAP, A1BG, CCDC144BP, SRFBP1, RGPD5, ZNF292,
PCNX1, PDS5A, DOCK7, ABCA1, PRDM5, TMPPE, TVP23C, ZXDA, RELL1, AVL9, SPRY3, PDS5B, KDM4C, RUFY2, PHF20L1, ARFGEF2, BRWD3, MAPKAPK5, ETF1P2, AKAP9, ZNF708, PHACTR2, ZNF557, VPS13D, DDHD1,
PIK3C3, DHX57, ZNF841, RLF, MCM9, ICE1, DDX6, CLASP2, CAMSAP2, CDK13, BTBD7, TOR1AIP2, DENND4C, FABP2, SBNO1, PCNX4, TMEM67, MIB1, SPAG9, TRAF6, RP11-382A20.3, VPS13B, UBR3, FNDC3B, NPAT,
ATG2B, HEATR5B, SEC24A, LONRF3, USP34, MIOS, TMED8, SP140L, PUS7, BBIP1, SLC36A4, SYDE2, FNIP1, BRWD1, MAML2, ZNF264, TEX10, ZNF407, WDR37, MARK2P8, RABGAP1L, ZC3H12C, SPATA31G1, FEM1C, FNDC3A,
CCDC66, UTP20, APLF, ABAT, ALMS1, RFX3, SBF2, SMG1, RP11-484L7.2, KIAA1549, RCOR1, ZNF169, FLVCR1, XPO4, FAM221A, AP1G1, PPHLN1, DOP1B, ZNF417, SLC60A2, AC002543.2, HIPK3, GPATCH2L, RP11-677N16.1, KIAA0586,
DNAJC16, INVS, SRD5A1, ZNF805, LTN1, SCLT1, ARHGAP5, USP45, ZNF726, PTBP3, RP11-288K12.1, B3GALNT2, MFHAS1, ARL5B, REST, LIG3, HELZ, TAF2, NRDE2, TUT4, ALG11, ZBTB24, CHD9, GIGYF2, HEATR1,
ZNF776, PUS7L, PHLDB3, SLC35F5, LRIG2, PPIP5K2, BLTP1, NPHP1, DCAF1, STK17B, RP11-16E23.4, PRKCE, KIF1B, SMG1P3, ZFYVE26, ZNF721, SPICE1, ARHGEF12, TP53BP1, ZNF493, BTBD18, TTC21B, AGO3, KLF12, FAAP24,
FAT4, TRAPPC10, TIGD1, INO80D, REV3L, RP11-453N18.1, FCRL5, ZNF473, USP46, DRAXIN, RP11-1070B7.3, CLTC, ZNF250, MTPAP, DHX8, ZNF587, KIDINS220, CBFA2T2, RP11-192H23.4, VPS13C, RNF213, ASH1L, CFL1P1, SLC22A25, TP53BP2
